# spastic ataxia-dysarthria due to glutaminase deficiency

Organism: Homo sapiens
Source: GenCC gene-disease validity submissions

Genes (1):
- GLS (glutaminase): supportive (autosomal dominant, Orphanet) PMID:30575854 PMID:30970188

Identifier: MONDO:0034146
